athp-1 (PHD-type domain-containing protein) (part 3 of 6)
Caenorhabditis elegans, TF2DNA, genes with a predicted binding site upstream

Predicted targets, continued:
F49D11.2, F49D11.4, F49D11.6, F49D11.7, F49E10.2, F49E10.4, F49E11.2, F49E11.7, F49E11.8, F49E12.12, F49E12.7, F49E12.8, F49E2.2, F49E2.5, F49E8.7, F49F1.11, F49F1.12, F49F1.5, F49F1.7, F49F1.8, F49F1.9, F49H12.2, F49H12.3, F49H12.4, F49H12.7,
F49H6.12, F49H6.15, F49H6.17, F49H6.5, F49H6.8, F52A8.1, F52A8.3, F52B10.3, F52B11.2, F52B11.5, F52B5.2, F52B5.7, F52C12.6, F52C6.12, F52C6.13, F52C6.14, F52C6.2, F52C6.3, F52C6.4, F52C9.3, F52C9.5, F52D1.2, F52D10.2, F52D10.6, F52D2.12,
F52D2.7, F52E1.14, F52E1.2, F52E1.3, F52E10.4, F52F10.2, F52F12.8, F52F12.9, F52G3.1, F52G3.3, F52G3.4, F52G3.5, F52H2.1, F52H2.15, F52H2.3, F52H2.5, F52H3.6, F53A10.2, F53A2.1, F53A2.11, F53A2.3, F53A2.9, F53A3.1, F53A9.1, F53A9.3,
F53A9.6, F53A9.7, F53A9.8, F53A9.9, F53B1.2, F53B1.3, F53B1.8, F53B2.1, F53B2.5, F53B3.3, F53B6.13, F53B6.4, F53B6.5, F53B6.7, F53B7.4, F53C11.1, F53C11.4, F53C3.1, F53C3.11, F53C3.3, F53C3.4, F53C3.6, F53C3.7, F53C3.8, F53E10.1,
F53E10.5, F53E4.1, F53E4.2, F53F1.2, F53F1.3, F53F1.4, F53F1.6, F53F10.1, F53F10.8, F53F4.1, F53F4.11, F53F4.12, F53F4.15, F53F4.16, F53F4.18, F53F4.2, F53F4.4, F53F4.7, F53F8.3, F53F8.5, F53G12.11, F53G12.4, F53G12.8, F53G12.9, F53G2.1,
F53G2.2, F53G2.3, F53G2.8, F53H1.3, F53H1.4, F53H2.1, F53H2.3, F53H4.2, F53H4.3, F53H4.4, F53H4.6, F53H8.3, F54A3.2, F54A3.5, F54A3.6, F54B11.5, F54B11.7, F54B11.8, F54B3.1, F54B3.2, F54B3.4, F54B8.1, F54B8.4, F54C1.8, F54C4.4,
F54C8.1, F54C8.6, F54C8.7, F54C9.14, F54C9.3, F54C9.7, F54C9.9, F54D1.1, F54D1.6, F54D10.4, F54D10.5, F54D10.7, F54D10.9, F54D11.3, F54D11.4, F54D12.1, F54D12.10, F54D12.2, F54D12.4, F54D12.7, F54D12.9, F54D5.15, F54D5.17, F54D5.2, F54D5.23,
F54D5.3, F54D5.4, F54D5.7, F54D5.9, F54D8.6, F54E12.2, F54E2.1, F54E2.2, F54E2.4, F54E2.5, F54E4.2, F54E4.4, F54E7.6, F54E7.9, F54F11.1, F54F12.1, F54F12.2, F54F2.6, F54F2.7, F54F2.9, F54F7.10, F54F7.2, F54F7.3, F54F7.8, F54F7.9,
F54G2.1, F54H12.2, F54H12.4, F54H12.5, F54H12.7, F54H12.8, F54H5.2, F54H5.3, F54H5.5, F55A11.1, F55A11.4, F55A11.6, F55A11.7, F55A11.8, F55A12.2, F55A12.5, F55A12.6, F55A3.2, F55A3.6, F55A3.7, F55A4.3, F55A4.4, F55A4.7, F55B11.2, F55B11.3,
F55B11.4, F55B11.7, F55B12.2, F55C10.5, F55C12.2, F55C12.4, F55C5.10, F55C7.2, F55C9.14, F55C9.15, F55C9.3, F55C9.5, F55C9.6, F55D1.1, F55D10.4, F55D12.1, F55D12.2, F55D12.5, F55D12.6, F55E10.1, F55E10.2, F55E10.4, F55E10.5, F55F1.2, F55F10.1,
F55F10.3, F55F3.4, F55F8.2, F55F8.3, F55F8.7, F55F8.8, F55G1.1, F55G1.15, F55G11.1, F55G11.10, F55G11.2, F55G11.6, F55G11.7, F55G11.8, F55G7.1, F55G7.3, F55G7.4, F55G7.5, F55H12.3, F55H12.4, F55H12.7, F55H2.5, F55H2.7, F55H2.8, F56A11.4,
F56A11.5, F56A11.6, F56A11.7, F56A4.10, F56A4.11, F56A4.12, F56A4.2, F56A4.3, F56A4.5, F56A4.6, F56A6.5, F56A8.3, F56A8.4, F56A8.5, F56A8.9, F56B3.11, F56C11.3, F56C11.5, F56C3.1, F56C3.10, F56C3.3, F56C3.5, F56C3.7, F56C3.8, F56C3.9,
F56C4.1, F56C4.2, F56C4.4, F56C9.10, F56C9.3, F56C9.6, F56C9.8, F56D1.1, F56D2.2, F56D2.3, F56D2.5, F56D5.2, F56D5.3, F56D5.6, F56D5.9, F56D6.12, F56D6.13, F56D6.14, F56D6.6, F56D6.9, F56F10.2, F56F11.1, F56F11.4, F56F4.3, F56F4.4,
F56F4.8, F56G4.6, F56G4.7, F56H1.10, F56H1.3, F56H11.2, F56H11.6, F56H6.1, F56H6.13, F56H6.2, F56H6.3, F56H6.4, F56H6.7, F56H6.9, F56H9.2, F56H9.8, F57A10.2, F57A10.4, F57A8.10, F57A8.6, F57B1.1, F57B1.5, F57B1.6, F57B1.8, F57B1.9,
F57B10.8, F57B9.1, F57B9.3, F57B9.8, F57C12.2, F57C12.6, F57C2.4, F57C2.5, F57C7.4, F57C9.4, F57C9.6, F57E7.2, F57E7.4, F57F4.1, F57F4.2, F57F5.3, F57G12.1, F57G12.2, F57G4.1, F57G4.11, F57G9.3, F57G9.7, F57H12.5, F57H12.6, F58A3.3,
F58A3.4, F58A4.1, F58A4.2, F58A4.6, F58A6.1, F58A6.2, F58A6.5, F58A6.9, F58B3.4, F58B3.6, F58B4.5, F58B4.6, F58B4.7, F58B6.1, F58D12.3, F58D12.5, F58D2.4, F58D5.2, F58D5.3, F58D5.5, F58D5.6, F58D5.7, F58D5.8, F58E1.13, F58E2.2,
F58E2.3, F58E6.11, F58E6.13, F58E6.4, F58E6.5, F58E6.6, F58E6.8, F58F12.2, F58F12.3, F58F6.5, F58F6.6, F58F9.1, F58F9.10, F58F9.11, F58F9.3, F58F9.4, F58F9.6, F58F9.8, F58F9.9, F58G1.13, F58G1.2, F58G1.3, F58G1.7, F58G1.8, F58G1.9,
F58G6.3, F58G6.7, F58H1.2, F58H1.5, F58H1.6, F58H1.7, F58H1.8, F58H10.1, F58H7.1, F59A1.12, F59A1.13, F59A1.15, F59A1.16, F59A1.6, F59A2.2, F59A2.5, F59A3.10, F59A3.12, F59A3.13, F59A3.7, F59A3.8, F59A6.10, F59A6.11, F59A6.12, F59A6.2,
F59A6.3, F59A6.4, F59A7.11, F59A7.12, F59A7.2, F59A7.7, F59A7.8, F59B1.10, F59B1.2, F59B1.4, F59B1.6, F59B1.8, F59B10.2, F59B10.3, F59B10.4, F59B10.5, F59B10.6, F59B2.12, F59B2.14, F59B2.15, F59B2.3, F59B2.8, F59B2.9, F59B8.1, F59C12.3,
F59C6.12, F59C6.16, F59C6.18, F59D12.3, F59D12.5, F59D6.1, F59E11.5, F59E11.6, F59E11.7, F59E12.1, F59E12.3, F59E12.6, F59E12.8, F59E12.9, F59F3.6, F59F4.3, F59F5.3, F59F5.4, F59F5.5, F59F5.7, F59G1.4, F59H6.14, F59H6.2, F59H6.3, faah-1,
faah-2, faah-4, faah-5, faah-6, fahd-1, famh-136, famh-161, famk-1, famp-1, fan-1, far-1, far-2, far-4, far-5, far-6, far-7, far-8, fard-1, farl-11, fars-1, fars-3, fask-1, fasn-1, fat-1, fat-2,
fat-3, fat-4, fat-5, fat-7, fath-1, fau-1, fax-1, faxc-1, fbf-1, fbf-2, fbl-1, fbp-1, fbxa-1, fbxa-10, fbxa-100, fbxa-101, fbxa-102, fbxa-104, fbxa-105, fbxa-106, fbxa-108, fbxa-11, fbxa-111, fbxa-112, fbxa-113,
fbxa-114, fbxa-115, fbxa-116, fbxa-118, fbxa-12, fbxa-120, fbxa-125, fbxa-127, fbxa-128, fbxa-13, fbxa-131, fbxa-133, fbxa-134, fbxa-135, fbxa-136, fbxa-137, fbxa-138, fbxa-139, fbxa-14, fbxa-140, fbxa-141, fbxa-142, fbxa-143, fbxa-144, fbxa-145,
fbxa-147, fbxa-148, fbxa-149, fbxa-15, fbxa-150, fbxa-155, fbxa-156, fbxa-157, fbxa-158, fbxa-159, fbxa-160, fbxa-163, fbxa-164, fbxa-165, fbxa-166, fbxa-167, fbxa-169, fbxa-17, fbxa-170, fbxa-171, fbxa-172, fbxa-174, fbxa-176, fbxa-178, fbxa-179,
fbxa-18, fbxa-182, fbxa-183, fbxa-184, fbxa-185, fbxa-188, fbxa-189, fbxa-19, fbxa-190, fbxa-192, fbxa-194, fbxa-195, fbxa-196, fbxa-197, fbxa-199, fbxa-2, fbxa-20, fbxa-200, fbxa-202, fbxa-203, fbxa-206, fbxa-208, fbxa-209, fbxa-21, fbxa-210,
fbxa-211, fbxa-214, fbxa-215, fbxa-216, fbxa-218, fbxa-219, fbxa-221, fbxa-223, fbxa-224, fbxa-23, fbxa-24, fbxa-25, fbxa-26, fbxa-27, fbxa-28, fbxa-29, fbxa-3, fbxa-30, fbxa-31, fbxa-35, fbxa-36, fbxa-37, fbxa-38, fbxa-39, fbxa-4,
fbxa-40, fbxa-41, fbxa-42, fbxa-43, fbxa-44, fbxa-46, fbxa-47, fbxa-48, fbxa-5, fbxa-50, fbxa-51, fbxa-52, fbxa-53, fbxa-54, fbxa-56, fbxa-57, fbxa-58, fbxa-59, fbxa-6, fbxa-60, fbxa-62, fbxa-63, fbxa-64, fbxa-65, fbxa-66,
fbxa-67, fbxa-69, fbxa-7, fbxa-71, fbxa-74, fbxa-75, fbxa-79, fbxa-8, fbxa-82, fbxa-83, fbxa-84, fbxa-85, fbxa-86, fbxa-89, fbxa-9, fbxa-90, fbxa-91, fbxa-92, fbxa-94, fbxa-95, fbxa-97, fbxa-98, fbxa-99, fbxb-1, fbxb-100,
fbxb-101, fbxb-103, fbxb-105, fbxb-107, fbxb-108, fbxb-111, fbxb-114, fbxb-115, fbxb-116, fbxb-119, fbxb-14, fbxb-15, fbxb-16, fbxb-17, fbxb-18, fbxb-19, fbxb-2, fbxb-20, fbxb-22, fbxb-24, fbxb-25, fbxb-26, fbxb-28, fbxb-29, fbxb-31,
fbxb-32, fbxb-33, fbxb-35, fbxb-36, fbxb-37, fbxb-38, fbxb-39, fbxb-40, fbxb-42, fbxb-44, fbxb-45, fbxb-47, fbxb-49, fbxb-5, fbxb-50, fbxb-51, fbxb-52, fbxb-53, fbxb-55, fbxb-56, fbxb-58, fbxb-59, fbxb-6, fbxb-60, fbxb-62,
fbxb-65, fbxb-67, fbxb-68, fbxb-69, fbxb-70, fbxb-71, fbxb-74, fbxb-75, fbxb-78, fbxb-79, fbxb-8, fbxb-80, fbxb-81, fbxb-85, fbxb-86, fbxb-88, fbxb-9, fbxb-90, fbxb-91, fbxb-92, fbxb-93, fbxb-95, fbxb-96, fbxb-97, fbxb-98,
fbxb-99, fbxc-1, fbxc-10, fbxc-11, fbxc-12, fbxc-16, fbxc-18, fbxc-19, fbxc-2, fbxc-20, fbxc-21, fbxc-22, fbxc-23, fbxc-26, fbxc-27, fbxc-28, fbxc-3, fbxc-30, fbxc-31, fbxc-32, fbxc-33, fbxc-34, fbxc-35, fbxc-36, fbxc-37,
fbxc-38, fbxc-39, fbxc-4, fbxc-40, fbxc-43, fbxc-44, fbxc-45, fbxc-47, fbxc-48, fbxc-49, fbxc-5, fbxc-51, fbxc-52, fbxc-53, fbxc-54, fbxc-55, fbxc-58, fbxc-7, fbxc-8, fbxc-9, fbxl-1, fbxl-2, fbxl-3, fbxl-4, fbxl-5,
fce-1, fcho-1, fcmt-1, fcp-1, fdgt-1, fdgt-2, fdps-1, fdr-1, fdx-2, fecl-1, feh-1, fem-2, fem-3, fer-1, ferl-1, fezf-1, fhip-1, fhod-1, fib-1, fic-1, fig-1, figl-1, figo-1, fil-1, fip-2,
fip-3, fip-4, fip-5, fip-6, fip-7, fipp-1, fipr-10, fipr-11, fipr-12, fipr-13, fipr-14, fipr-15, fipr-16, fipr-17, fipr-18, fipr-19, fipr-2, fipr-20, fipr-21, fipr-24, fipr-25, fipr-26, fipr-27, fipr-28, fipr-4,
fipr-5, fipr-6, fipr-9, fis-1, fis-2, fitm-2, fkb-1, fkb-2, fkb-4, fkb-5, fkb-6, fkb-7, fkh-10, fkh-3, fkh-4, fkh-5, fkh-6, fkh-7, fkh-9, flap-1, flcn-1, fld-1, flh-1, flh-2, flh-3,
fli-1, fln-1, fln-2, flor-1, flp-1, flp-15, flp-16, flp-17, flp-18, flp-2, flp-20, flp-22, flp-23, flp-24, flp-25, flp-26, flp-33, flp-34, flp-4, flp-6, flp-7, flp-8, flp-9, flr-1, flr-4,
flwr-1, fmi-1, fmil-1, fmo-1, fmo-2, fmo-3, fmo-4, fmo-5, fnci-1, fncm-1, fndc-1, fnip-2, fnta-1, fntb-1, fog-1, fog-2, fog-3, folr-1, folt-1, folt-2, folt-3, fos-1, fox-1, fozi-1, fpn-1.1,
fpn-1.2, fpn-1.3, fre-1, frg-1, frh-1, frk-1, frl-1, frm-1, frm-10, frm-2, frm-3, frm-4, frm-5.1, frm-7, frpr-1, frpr-10, frpr-11, frpr-12, frpr-13, frpr-14, frpr-15, frpr-16, frpr-19, frpr-2, frpr-21,
frpr-3, frpr-4, frpr-5, frpr-6, frpr-7, frpr-8, frpr-9, fshr-1, fsn-1, ftn-1, ftr-1, ftt-2, fubl-1, fubl-2, fubl-3, fubl-4, fut-1, fut-2, fut-3, fut-5, fut-6, fut-8, fzo-1, fzr-1, fzy-1,
gad-1, gad-2, gadr-2, gadr-3, gadr-4, gadr-6, gakh-1, gale-1, galt-1, gana-1, gap-1, gap-2, gap-3, gar-2, gar-3, garr-1, gars-1, gas-1, gasr-8, gba-1, gba-2, gba-4, gbas-1, gbb-2, gbf-1,
gbh-1, gbh-2, gcc-1, gcc-2, gck-1, gck-2, gck-3, gck-4, gcl-1, gcn-1, gcn-2, gcna-1, gcp-2.1, gcp-2.2, gcp-2.3, gcs-1, gcsh-1, gcsh-2, gcst-1, gcy-1, gcy-11, gcy-12, gcy-13, gcy-17, gcy-19,
gcy-2, gcy-20, gcy-21, gcy-22, gcy-23, gcy-25, gcy-28, gcy-29, gcy-3, gcy-31, gcy-33, gcy-35, gcy-4, gcy-5, gcy-6, gcy-7, gcy-8, gcy-9, gda-1, gda-2, gdh-1, gdi-1, gei-14, gei-17, gei-18,
gei-4, gei-6, gem-1, gem-4, gen-1, ger-1, ges-1, gex-2, gex-3, gex-4, gex-5, gfat-2, gfi-1, gfi-2, gfi-3, gfl-1, gfm-1, gfrl-1, gfrp-1, ghi-1, gid-1, gid-2, gid-8, gip-1, gip-2,
gipc-1, gipc-2, git-1, gkow-1, gla-3, glam-1, glam-3, glam-4, glb-1, glb-10, glb-12, glb-13, glb-14, glb-15, glb-16, glb-17, glb-2, glb-20, glb-21, glb-23, glb-24, glb-25, glb-26, glb-28, glb-29,
glb-30, glb-32, glb-33, glb-34, glb-4, glb-5, glb-6, glb-7, glb-9, glc-1, glc-2, glc-3, glc-4, glct-2, glct-3, glct-4, glct-5, glct-6, gld-1, gld-2, gld-3, gldc-1, gldi-1, gldi-10, gldi-11,
gldi-2, gldi-3, gldi-4, gldi-5, gldi-6, gldi-7, gldi-8, gldr-2, glel-1, glf-1, glh-2, glh-3, glit-1, gln-1, gln-2, gln-3, gln-5, gln-6, glna-1, glna-2, glna-3, glo-2, glo-3, glo-4, glod-4,
glp-1, glp-4, glr-10, glr-2, glr-3, glr-4, glr-5, glr-6, glr-7, glr-8, glr-9, glrx-10, glrx-21, glrx-22, glrx-3, glrx-5, gls-1, glt-3, glt-4, glt-5, glt-6, glt-7, gly-1, gly-10, gly-12,
gly-13, gly-14, gly-15, gly-16, gly-17, gly-18, gly-19, gly-2, gly-20, gly-21, gly-3, gly-5, gly-7, gly-8, gly-9, gmap-1, gmap-2, gmd-2, gmeb-1, gmeb-2, gmeb-3, gmn-1, gmpr-1, gmps-1, gna-1,
gna-2, gnrr-2, gnrr-6, gnrr-7, goa-1, gob-1, gogo-1, golg-2, golg-4, golg-5, gon-1, gon-14, gon-2, gon-4, gop-1, gop-2, gop-3, gos-28, got-1.2, got-2.1, got-2.2, gpa-1, gpa-10, gpa-11, gpa-12,
gpa-13, gpa-14, gpa-15, gpa-16, gpa-17, gpa-18, gpa-3, gpa-4, gpa-5, gpa-6, gpa-7, gpa-8, gpa-9, gpaa-1, gpap-1, gpb-2, gpc-1, gpc-2, gpch-1, gpcp-1, gpcp-2, gpd-1, gpd-3, gpd-4, gpdh-2,
gpdh-3, gphr-1, gphr-2, gpla-1, gplb-1, gpn-1, gpr-158, gpr-2, gpx-1, gpx-2, gpx-4, gpx-5, gpx-7, gpx-8, gras-1, grd-10, grd-12, grd-13, grd-14, grd-15, grd-16, grd-2, grd-3, grd-5, grd-8,
grd-9, grdn-1, grh-1, grk-1, grl-1, grl-11, grl-12, grl-13, grl-14, grl-15, grl-18, grl-2, grl-21, grl-22, grl-26, grl-28, grl-29, grl-30, grl-31, grl-5, grl-6, grl-7, grl-8, grl-9, grld-1,
gro-1, grp-1, grsp-1, grsp-2, grsp-4, grwd-1, gsk-3, gskl-1, gskl-2, gsnl-1, gsox-1, gsp-2, gsp-3, gspd-1, gsr-1, gss-1, gst-1, gst-10, gst-11, gst-12, gst-13, gst-15, gst-16, gst-19, gst-2,
gst-20, gst-21, gst-22, gst-23, gst-24, gst-26, gst-28, gst-29, gst-3, gst-30, gst-31, gst-33, gst-34, gst-35, gst-36, gst-38, gst-39, gst-4, gst-40, gst-41, gst-42, gst-43, gst-44, gst-5, gst-6,
gst-7, gst-9, gstk-1, gstk-2, gsto-1, gsto-2, gsy-1, gta-1, gtap-1, gtap-2, gtbp-1, gtf-2A2, gtf-2E1, gtf-2E2, gtf-2F1, gtf-2F2, gtf-2H1, gtf-2H2C, gtf-2H3, gtf-2H5, gtl-1, gtl-2, gtnt-1, gtnt-11, gtnt-12,
gtnt-13, gtnt-14, gtnt-16, gtnt-17, gtnt-18, gtnt-19, gtnt-2, gtnt-20, gtnt-21, gtnt-22, gtnt-23, gtnt-24, gtnt-25, gtnt-26, gtnt-27, gtnt-28, gtnt-29, gtnt-3, gtnt-30, gtnt-31, gtnt-32, gtnt-33, gtnt-34, gtnt-36, gtnt-37,
gtnt-38, gtnt-39, gtnt-4, gtnt-40, gtnt-41, gtnt-42, gtnt-44, gtnt-45, gtnt-46, gtnt-47, gtnt-48, gtnt-49, gtnt-5, gtnt-50, gtnt-51, gtnt-52, gtnt-53, gtnt-54, gtnt-56, gtnt-57, gtnt-58, gtnt-6, gtnt-7, gtnt-8, gtnt-9,
gtr-1, gtsf-1, guk-1, gur-3, gur-4, gur-5, gut-2, gvd-1, gyf-1, gyg-2, H01G02.1, H01G02.3, H01G02.4, H01M10.2, H02F09.3, H03A11.2, H03E18.2, H03G16.1, H04D03.2, H04D03.4, H04D03.6, H04J21.1, H04M03.11, H04M03.12, H04M03.3,
H05C05.1, H05C05.3, H05C05.4, H05L14.1, H05L14.2, H05O09.3, H06A10.1, H06H21.11, H06H21.36, H06H21.8, H06I04.3, H06I04.5, H08J19.1, H08M01.1, H10D12.2, H10D18.5, H10D18.6, H10E21.1, H10E21.5, H11E01.2, H12D21.11, H12D21.2, H12D21.3, H12D21.6, H12D21.9,
H12I13.1, H12I13.2, H12I13.3, H12I13.5, H12I13.6, H12I19.115, H12I19.116, H12I19.8, H14A12.3, H14A12.5, H14E04.3, H14E04.4, H14N18.2, H14N18.4, H16D19.3, H17B01.2, H18N23.2, H19J13.2, H20E11.1, H20E11.3, H20J04.1, H20J04.4, H20J04.6, H20J04.7, H20J04.9,
H21P03.10, H23L24.1, H23N18.5, H23N18.6, H24K24.2, H25K10.1, H25K10.2, H25K10.4, H25P19.1, H27M09.5, H28G03.3, H29C22.1, H31B20.1, H31B20.2, H31G24.1, H31G24.3, H32C10.1, H32K16.2, H34I24.1, H34I24.2, H35B03.1, H35B03.2, H35N09.2, H37A05.2, H38K22.4,
H38K22.7, H39E23.2, H39E23.3, H40L08.1, H40L08.2, H40L08.3, H41C03.2, H41C03.3, H43E16.1, H43I07.1, haao-1, hacd-1, hach-1, hacl-1, hadb-1, haf-1, haf-2, haf-3, haf-4, haf-6, haf-8, haf-9, hal-2, hal-3, ham-1,
ham-3, hap-1, haps-1, har-1, har-2, hars-1, hasp-1, hasp-2, hat-1, hbl-1, hbs-1, hcf-1, hcp-1, hcp-2, hcp-3, hcp-4, hcp-6, hda-1, hda-10, hda-11, hda-2, hda-3, hda-4, hda-6, hdl-1,
hdl-2, hecd-1, hecw-1, heh-1, helq-1, hen-1, henn-1, her-1, herc-1, heri-1, hex-1, hex-3, hex-4, hex-5, hgap-1, hgap-2, hgo-1, hgrs-1, hhat-2, hic-1, hif-1, hil-1, hil-2, hil-3, hil-4,
hil-5, hil-6, hil-8, him-1, him-10, him-14, him-17, him-18, him-19, him-3, him-4, him-5, him-6, him-8, hinf-1, hint-1, hint-3, hip-1, hira-1, his-39, his-67, his-68, his-69, his-70, his-71,
his-72, his-73, his-74, hlb-1, hlh-1, hlh-10, hlh-11, hlh-12, hlh-13, hlh-14, hlh-15, hlh-2, hlh-25, hlh-26, hlh-28, hlh-29, hlh-3, hlh-31, hlh-32, hlh-33, hlh-34, hlh-4, hlh-6, hmbx-1, hmg-1.1,
hmg-11, hmg-12, hmg-20, hmg-3, hmg-4, hmg-5, hmg-6, hmgr-1, hmit-1.1, hmit-1.3, hmp-1, hmp-2, hmr-1, hmt-1, hog-1, homt-1, hop-1, hosl-1, hot-1, hot-2, hot-5, hot-6, hot-7, hot-8, hot-9,
hpa-2, hpd-1, hphd-1, hpk-1, hpl-1, hpl-2, hpo-11, hpo-12, hpo-13, hpo-15, hpo-18, hpo-19, hpo-26, hpo-27, hpo-28, hpo-29, hpo-30, hpo-31, hpo-32, hpo-33, hpo-35, hpo-37, hpo-38, hpo-39, hpo-40,
hpo-6, hpo-7, hpo-8, hpo-9, hpr-17, hprt-1, hpx-2, hrde-1, hrde-2, hrde-4, hrdl-1, hrg-1, hrg-10, hrg-11.2, hrg-11.3, hrg-11.4, hrg-13, hrg-14, hrg-3, hrg-4, hrg-5, hrg-6, hrg-9, hrpa-1, hrpa-2,
hrpc-1, hrpf-1, hrpf-2, hrpk-1, hrpk-2, hrpl-1, hrpr-1, hrpu-1, hsb-1, hsd-1, hsd-2, hsd-3, hse-5, hsf-1, hsf-2, hsp-1, hsp-110, hsp-12.1, hsp-12.2, hsp-12.3, hsp-16.2, hsp-16.20, hsp-16.21, hsp-16.41, hsp-17,
hsp-25, hsp-3, hsp-43, hsp-6, hsr-9, hst-1, hst-2, hst-3.1, hst-3.2, htip-2, htp-1, htp-2, htp-3, htrl-1, htt-1, hum-1, hum-10, hum-2, hum-4, hum-5, hum-6, hum-8, hus-1, hut-1, hxk-2,
hxk-3, hyl-1, hyl-2, hyls-1, hzl-1, iars-1, icap-1, icd-1, icd-2, icl-1, icln-1, icp-1, icpp-55, ida-1, idh-1, idh-2, idha-1, idhg-1, idhg-2, idi-1, idpa-1, idpa-2, idpa-3, idpb-1, idpb-2,
idpb-3, idpb-4, idpc-1, idpc-4, idpp-1, idpp-10, idpp-11, idpp-13, idpp-14, idpp-2, idpp-3, idpp-5, idpp-6, idpp-7, idpp-8, idpp-9, ifa-3, ifa-4, ifas-1, ifas-2, ifas-3, ifb-1, ifb-2, ifbp-1, ifc-1,
ifd-1, ifd-2, ife-1, ife-2, ife-4, ife-5, ifet-1, iff-1, iffb-1, ifg-1, ifo-1, ifp-1, ift-139, ift-20, ift-43, ift-74, ift-81, ifta-1, ifta-2, ify-1, igcm-1, igcm-2, igdb-1, igdb-2, igdb-3,
igeg-1, igeg-2, iglr-1, iglr-2, iglr-3, ikb-1, ikke-1, ilc-17.1, ilcr-1, ilcr-2, ile-1, ile-2, ilkp-1, ilys-2, ilys-3, ilys-5, ima-1, ima-2, ima-3, imb-1, imb-2, immp-1, immp-2, immt-1, immt-2,
imp-1, imp-2, ina-1, inft-2, ing-3, inos-1, inpp-1, inpp-4B, inpp-5K, ins-1, ins-11, ins-12, ins-13, ins-14, ins-15, ins-16, ins-17, ins-18, ins-2, ins-20, ins-21, ins-22, ins-23, ins-25, ins-26,
ins-27, ins-28, ins-3, ins-33, ins-35, ins-36, ins-38, ins-39, ins-6, ins-7, ins-8, ins-9, insc-1, inso-1, intk-1, ints-1, ints-11, ints-13, ints-2, ints-3, ints-4, ints-5, ints-7, ints-8, ints-9,
inx-10, inx-11, inx-14, inx-15, inx-16, inx-17, inx-19, inx-2, inx-21, inx-22, inx-3, inx-5, inx-7, inx-8, inx-9, ipgm-1, ipla-1, ipla-2, ipla-3, ipla-4, ipla-5, ipla-6, ipla-7, ipmk-1, ipp-5,
ippk-1, irg-1, irg-2, irg-4, irg-5, irk-1, irk-3, irld-1, irld-10, irld-11, irld-12, irld-13, irld-14, irld-15, irld-16, irld-17, irld-19, irld-2, irld-20, irld-21, irld-22, irld-24, irld-25, irld-26, irld-27,
irld-28, irld-29, irld-3, irld-30, irld-31, irld-32, irld-34, irld-35, irld-38, irld-39, irld-40, irld-41, irld-42, irld-43, irld-44, irld-45, irld-46, irld-47, irld-48, irld-5, irld-51, irld-52, irld-53, irld-55, irld-56,
irld-57, irld-58, irld-59, irld-6, irld-60, irld-61, irld-62, irld-65, irld-66, irld-67, irld-7, irld-8, irld-9, irx-1, iscu-1, isp-1, ist-1, istr-1, isw-1, isy-1, itm-2, itr-1, itsn-1, itx-1, ivd-1,
ivns-1, ivph-3, jac-1, jamp-1, jbts-14, JC8.16, JC8.4, JC8.7, jip-1, jkk-1, jmjc-1, jmjd-1.2, jmjd-2, jmjd-3.1, jmjd-3.2, jmjd-4, jmjd-5, jnk-1, josd-1, jph-1, jtr-1, jun-1, K01A11.1, K01A12.2, K01A12.4,
K01A2.12, K01A2.3, K01A2.4, K01A2.5, K01A2.6, K01A2.9, K01A6.5, K01A6.8, K01B6.3, K01B6.4, K01C8.2, K01D12.1, K01D12.10, K01D12.15, K01D12.5, K01D12.7, K01D12.8, K01F9.2, K01G12.3, K01G5.10, K01H12.4, K02A2.1, K02B12.6, K02B2.6, K02B7.3,
K02B9.3, K02C4.2, K02C4.5, K02D10.1, K02D10.3, K02D10.8, K02D3.1, K02D3.2, K02E10.5, K02E10.7, K02E11.11, K02E11.3, K02E11.4, K02E11.5, K02E11.6, K02E11.7, K02E11.9, K02E2.1, K02E2.11, K02E2.7, K02E2.8, K02E7.1, K02E7.10, K02E7.11, K02E7.12,
K02E7.4, K02E7.6, K02F2.5, K02F3.12, K02F3.2, K02F3.9, K02F6.4, K02F6.5, K02F6.7, K02F6.8, K02G10.15, K03A1.4, K03A11.5, K03A11.6, K03B4.1, K03B4.2, K03B4.6, K03B4.8, K03B4.9, K03B8.11, K03B8.14, K03B8.6, K03B8.8, K03D3.2, K03D3.5,
K03D7.8, K03D7.9, K03H1.11, K03H1.13, K03H1.9, K03H4.2, K03H6.1, K03H6.5, K03H9.1, K03H9.3, K04A8.1, K04A8.10, K04A8.2, K04A8.3, K04B12.2, K04C1.2, K04C1.3, K04C1.5, K04C2.2, K04C2.5, K04C2.8, K04D7.6, K04E7.1, K04F1.1, K04F1.8,
K04F1.9, K04F10.1, K04F10.2, K04F10.3, K04F10.7, K04G11.3, K04G2.10, K04G2.12, K04G2.4, K04G2.7, K04G2.9, K04G7.1, K04H4.5, K04H8.2, K05B2.4, K05C4.10, K05C4.2, K05C4.3, K05C4.4, K05C4.5, K05C4.7, K05C4.9, K05D4.9, K05F1.1, K05F1.10,
K05F1.6, K05F1.8, K05F1.9, K05F6.10, K05F6.14, K05F6.4, K05F6.8, K05G3.1, K05G3.2, K06A1.2, K06A4.10, K06A4.2, K06A4.6, K06A4.7, K06A5.2, K06A5.3, K06A9.2, K06A9.3, K06B4.15, K06B4.4, K06B9.2, K06B9.4, K06C4.7, K06G5.3, K06H6.1,
K06H6.2, K06H6.5, K06H6.6, K06H7.1, K06H7.2, K06H7.7, K06H7.8, K07A1.1, K07A1.10, K07A1.13, K07A1.15, K07A1.17, K07A1.20, K07A1.3, K07A1.4, K07A1.5, K07A1.6, K07A12.1, K07A12.5, K07A12.8, K07A3.3, K07B1.4, K07B1.7, K07B1.8, K07C11.7,
K07C5.13, K07C5.2, K07C5.3, K07D4.2, K07D4.5, K07D4.6, K07E1.1, K07E3.1, K07E3.2, K07E3.9, K07E8.1, K07E8.6, K07E8.7, K07F5.12, K07F5.14, K07F5.15, K07F5.16, K07F5.17, K07F5.6, K07F5.7, K07F5.8, K07G5.5, K07G6.1, K07H8.11, K07H8.2,
K07H8.5, K07H8.7, K07H8.8, K07H8.9, K08A2.2, K08B12.1, K08B12.3, K08B4.5, K08B4.7, K08B5.1, K08B5.2, K08C7.4, K08C7.6, K08C7.7, K08C9.1, K08C9.10, K08C9.2, K08C9.5, K08C9.6, K08C9.7, K08D10.10, K08D10.13, K08D10.14, K08D10.5, K08D10.9,
K08D12.3, K08D12.8, K08D8.1, K08D8.10, K08D8.12, K08D8.2, K08D8.3, K08D8.4, K08D8.5, K08D8.6, K08D8.7, K08D8.9, K08D9.4, K08D9.5, K08D9.9, K08E3.2, K08E4.3, K08E4.4, K08E4.7, K08E4.8, K08E5.1, K08E5.6, K08E7.5, K08E7.8, K08F11.1,
K08F4.12, K08F4.3, K08F4.5, K08F8.7, K08F9.1, K08F9.3, K08F9.4, K08H2.10, K08H2.2, K08H2.3, K08H2.4, K08H2.5, K08H2.7, K09A11.1, K09A9.6, K09A9.8, K09B11.4, K09B11.5, K09C4.1, K09C4.10, K09C4.2, K09C4.4, K09C4.5, K09C4.6, K09C4.7,
K09C4.9, K09C6.10, K09C6.2, K09C6.3, K09C6.6, K09C6.7, K09C6.8, K09C8.2, K09C8.7, K09C8.8, K09C8.9, K09D9.1, K09D9.11, K09D9.12, K09D9.3, K09D9.9, K09E2.1, K09E2.2, K09E3.7, K09E4.1, K09E4.4, K09E9.4, K09E9.7, K09F5.1, K09F5.4,
K09F6.4, K09F6.5, K09F6.6, K09F6.7, K09F6.9, K09G1.1, K09H11.15, K09H11.4, K09H11.5, K09H11.6, K09H9.1, K09H9.7, K09H9.8, K09H9.9, K10B2.4, K10B3.1, K10B3.5, K10B4.1, K10C2.2, K10C2.6, K10C2.7, K10C2.8, K10C3.4, K10C3.5, K10C8.4,
K10C9.1, K10C9.4, K10C9.7, K10C9.9, K10D11.2, K10D11.4, K10D11.5, K10D11.6, K10D11.7, K10D2.5, K10D2.8, K10D3.6, K10D3.8, K10D6.3, K10F12.6, K10F12.7, K10G4.10, K10G4.15, K10G4.16, K10G4.3, K10G4.5, K10G6.5, K10G6.9, K10G9.2, K10H10.10,
K10H10.12, K10H10.13, K10H10.4, K10H10.5, K10H10.6, K10H10.7, K10H10.9, K11C4.1, K11C4.2, K11D12.11, K11D12.12, K11D12.13, K11D12.6, K11D12.7, K11D12.8, K11D2.1, K11D9.3, K11E4.1, K11E4.6, K11E8.7, K11G9.5, K11H12.10, K11H12.11, K11H12.4, K11H12.5,
K11H12.6, K11H12.7, K11H12.8, K11H3.2, K11H3.3, K11H3.4, K11H3.5, K11H3.8, K12B6.11, K12B6.4, K12B6.6, K12B6.8, K12B6.9, K12C11.1, K12C11.3, K12C11.5, K12C11.6, K12C11.7, K12D12.4, K12D12.5, K12D9.1, K12G11.6, K12H4.3, K12H4.5, K12H4.6,
K12H4.7, K12H6.2, K12H6.6, K12H6.7, K12H6.9, kal-1, kap-1, kars-1, kbp-2, kbp-3, kbp-4, kbp-5, kbrl-1, kca-1, kcc-1, kcc-2, kcmf-1, kcnl-1, kcnl-2, kcnl-4, kdin-1, kdp-1, kel-1, kel-10, kel-3,
kel-8, ketn-1, kgb-1, kin-1, kin-14, kin-16, kin-18, kin-2, kin-21, kin-23, kin-24, kin-26, kin-3, kin-30, kin-31, kin-32, kin-33, kin-34, kin-35, kin-36, kin-4, kin-5, kin-6, kin-9, klc-1,
klc-2, kle-2, klf-1, klf-3, klo-1, klo-2, klp-10, klp-11, klp-12, klp-15, klp-16, klp-17, klp-18, klp-19, klp-20, klp-4, klp-6, klp-7, klu-1, klu-2, kmo-1, kmo-2, knl-1, knl-2, knl-3,
kola-2, kola-3, kola-4, kqt-1, kqt-2, kqt-3, kreg-1, kri-1, krr-1, ksr-2, kup-1, kvs-1, kvs-2, kvs-3, kvs-4, kvs-5, kxd-1, kynu-1, laat-1, lab-1, lab-2, lact-1, lact-2, lact-4, lact-5,
lact-8, lact-9, lad-2, laf-1, lag-1, lagr-1, lam-1, lam-2, lam-3, lap-1, lars-1, lars-2, lat-1, lat-2, latd-1, lbp-1, lbp-2, lbp-3, lbp-4, lbp-5, lbp-6, lbp-7, lbp-8, lcmt-1, ldh-1,
lea-1, lec-10, lec-11, lec-12, lec-2, lec-3, lec-5, lec-7, lec-8, lec-9, lect-2, lelo-1, lelo-2, lelo-3, lelo-4, lem-2, lem-3, lem-4, leo-1, lep-2, let-19, let-23, let-268, let-355, let-363,
let-383, let-391, let-418, let-49, let-502, let-504, let-522, let-526, let-60, let-611, let-630, let-653, let-70, let-716, let-721, let-754, let-756, let-765, let-767, let-858, let-99, lev-1, lev-10, lev-9, lex-1,
lfe-2, lgc-1, lgc-11, lgc-12, lgc-13, lgc-14, lgc-15, lgc-16, lgc-18, lgc-19, lgc-20, lgc-21, lgc-22, lgc-23, lgc-24, lgc-25, lgc-26, lgc-27, lgc-29, lgc-30, lgc-31, lgc-32, lgc-33, lgc-34, lgc-35,
lgc-36, lgc-37, lgc-39, lgc-4, lgc-40, lgc-41, lgc-42, lgc-44, lgc-46, lgc-48, lgc-49, lgc-5, lgc-50, lgc-51, lgc-52, lgc-53, lgc-55, lgc-56, lgc-57, lgc-58, lgc-6, lgc-7, lgc-8, lgc-9, lge-1,
lgg-2, lgg-3, lgmn-1, lgx-1, lhfp-4, lhgd-1, lias-1, lid-1, lido-1, lido-10, lido-11, lido-12, lido-13, lido-14, lido-15, lido-16, lido-17, lido-18, lido-4, lido-5, lido-6, lido-7, lido-8, lido-9, lig-4,
lim-4, lim-7, lim-8, lim-9, lin-1, lin-10, lin-11, lin-12, lin-13, lin-15A, lin-15B, lin-18, lin-22, lin-23, lin-24, lin-25, lin-26, lin-28, lin-29, lin-3, lin-31, lin-32, lin-33, lin-35, lin-36,
lin-37, lin-38, lin-39, lin-40, lin-41, lin-42, lin-44, lin-45, lin-46, lin-48, lin-49, lin-5, lin-52, lin-53, lin-56, lin-59, lin-61, lin-65, lin-66, lin-7, lin-8, lin-9, linc-1, linc-121, linc-29,
linc-4, linc-97, lip-1, lipl-1, lipl-3, lipl-4, lipl-5, lipl-6, lipl-7, lipl-8, lips-10, lips-11, lips-12, lips-13, lips-14, lips-15, lips-17, lips-5, lips-7, lips-8, lipt-1, lir-1, lir-3, lis-1, lit-1,
lite-1, lmbr-1, lmd-1, lmd-2, lmd-4, lmd-5, lmn-1, lmp-2, lmtr-2, lmtr-3, lmtr-5, lnkn-1, lnp-1, lntl-1, lon-1, lon-8, lonp-1, lonp-2, lotr-1, lov-1, lpd-2, lpd-3, lpd-5, lpd-6, lpd-8,
lpd-9, lpin-1, lpl-1, lpr-1, lpr-2, lpr-3, lpr-4, lpr-5, lpr-6, lpr-7, lrch-1, lrk-1, lro-1, lron-10, lron-13, lron-14, lron-2, lron-3, lron-4, lron-5, lron-6, lron-7, lron-8, lron-9, lrp-1,
lrp-2, lrpr-1, lrr-1, lrx-1, lsd-1, lsl-1, lsm-1, lsm-3, lsm-5, lsm-6, lst-1, lst-4, lst-5, lst-6, lsy-12, lsy-13, lsy-22, lsy-27, ltah-1.1, luc-7L, luc-7L3, lurp-1, lurp-2, lurp-3, lurp-4,
lury-1, lys-1, lys-2, lys-4, lys-6, lys-7, lys-8, lyst-1, M01A8.1, M01B2.12, M01B2.13, M01B2.8, M01D7.1, M01D7.9, M01E10.3, M01E11.1, M01E5.1, M01E5.2, M01E5.3, M01E5.4, M01F1.4, M01F1.8, M01F1.9, M01G12.10, M01G12.14
